Acyl-CoA desaturase (SCD)
Therapeutic Target Database, successful target

Gene: SCD
Synonyms: hSCD1; Stearoyl-coenzyme A (Delta9) desaturase; Stearoyl-CoA desaturase; Membrane-bound 9 desaturase; Fatty acid desaturase; DesA3; Des A3; Delta-9-stearoyl desaturase; Delta-9 desaturase; Delta(9)-desaturase; 9 stearoyl-desaturase
Class: Paired donor oxygen oxidoreductase
EC number: EC 1.14.19.1
Function: Catalyzes the insertion of a cis double bond at the delta-9 position into fatty acyl-CoA substrates including palmitoyl-CoA and stearoyl-CoA. Gives rise to a mixture of 16:1 and 18:1 unsaturated fatty acids. Plays an important role in lipid biosynthesis. Plays an important role in regulating the expression of genes that are involved in lipogenesis and in regulating mitochondrial fatty acid oxidation. Plays an important role in body energy homeostasis. Contributes to the biosynthesis of membrane phospholipids, cholesterol esters and triglycerides. Stearyl-CoA desaturase that utilizes O(2) and electrons from reduced cytochrome b5 to introduce the first double bond into saturated fatty acyl-CoA substrates.

Drugs by highest clinical status
Approved: Isoxyl (binder)
Phase 2/3: Aramchol (inhibitor)
Phase 2: MK-8245 (inhibitor)
Investigative: Sterculic acid (inhibitor); ISIS 147919; 2-(4-benzoylpiperazin-1-yl)thiazole-5-carboxamide (inhibitor); MF-152 (inhibitor); CVT-12012 (inhibitor)
